# Familial combined hyperlipidaemia_Blood monocyte_GSE11393

Organism: Homo sapiens
Source: Harmonizome dataset GEO Signatures of Differentially Expressed Genes for Diseases
Set type: disease perturbation
Association: gene-disease associations by differential expression of gene following disease perturbation
Measurement: gene expression by microarray

Increased expression (300):
PANK3, CMA1, HAX1, KCNV1, GLO1, MOG, CPSF4, NALF1, CNOT9, DNAJC8, PDE1A, PAK3, SNF8, CALB1, SLC29A1, FDFT1, POLR3G, ATP5MF, SAGE1, COX7BP1, PSD3, GPX1, LPCAT3, ZNF157, PKP4,
PPP2R3B, PSMA2, CARM1, ZMIZ2, FAM20B, UQCRFS1, OBSL1, CLCN6, CLTA, LSM12, TMSB4Y, DLGAP4, RHOT2, PSMA7, RAB3GAP2, LCAT, AJAP1, TPST2, GRWD1, MZF1, ASMT, NPLOC4, TMEM131, HMGCL, PLN,
COG4, PTGES2, FGF7, ZFYVE9, PLSCR2, ZNF580, TPO, MGAT4C, PCDH8, HGFAC, STK3, TBC1D1, PIGA, IFT52, GRK3, MYO1B, ARHGAP11A, DPT, CRHR1, CLCN2, MID1, GMEB2, PKD1, MED15, ENY2,
OGG1, MEF2A, FKRP, H4C13, DCTN2, PIGC, KCNH6, GLS2, ZNF473, GTF2A2, PKP1, ZCCHC14, DGUOK, RANBP1, WIZ, GET3, NDUFB5, PSMD4, TUG1, ATRNL1, RBP1, PNMA2, MRPL2, CREBZF, TIPIN,
EMC1, FGB, SLC1A1, BCL2L2, EPB41L2, BUD31, CNPPD1, ZNF672, C19orf73, ZNF142, AP5Z1, TEX261, ANGPTL2, SCGB2A1, MYL2, BCL9, DESI2, MYO7B, IQCK, HLA-DRB1, SPOCK3, VN1R1, DZIP3, TNP1, KCNA4,
UCHL3, POLD4, ZNF133, OTUB1, PAWR, HACD1, COX8A, DYNC1I1, SEPTIN7, AHCYL1, TTLL5, TJP1, UBE3A, USP22, MIS18A, UBOX5, AMFR, RPL39L, UGT2A3, GJB5, RPS27L, RAB1B, SNRPB, CPNE6, CCDC71,
MTCH2, ENTPD3, UBE2A, HADHB, ETHE1, BMP2, ELK4, LINC03040, ALDOA, FBXL15, ZER1, HEMK1, NECTIN2, PPIL2, LYPLA2, NCAPD2, ATXN7L1, GPBP1L1, SHCBP1, LAGE3, MAN1A2, SCGB1D2, RUFY3, CD40, TST,
CDC27, TADA2A, GCM2, CDC34, GRM8, KCNG1, APOF, LORICRIN, IFT54, MFSD1, TACC2, ARSJ, AUP1, DSG1, CRYGA, TRPM1, IFNA6, CHCHD3, PSMA1, GSTO1, MED31, TLL1, TJAP1, ANKMY1, HAUS7,
TMX4, PLEKHG6, ABCA8, TTTY1, PLA2G2A, CHFR, AAMDC, POFUT2, FBXL18, COL3A1, USP29, TMPRSS11E, DEFB1, TRAPPC3, SH2B1, SRR, REX1BD, STOML2, RAB27B, VEGFB, SNX19, ZFYVE26, RBM42, CAND1, CLXN,
ZNF204P, TRIM48, SCN2A, TEX30, TBCE, RGS10, TXNL1, NOC4L, C5orf15, AVPR1A, ZNF695, RMND5B, CEACAM5, RAD23A, CDYL, GPR27, PBK, ANK2, MAP2K2, PANK4, POU6F1, RAMP2, CHCHD2, CSN3, SERPINI1,
PSMD7, KCTD2, VENTX, TAF1C, PITX1, PCDHGC3, CTSF, TNC, CYP2R1, PMCH, GFER, CDK9, NCLN, EDNRA, GPAA1, RBMX, SFT2D2, MRPL12, GDF11, RTL10, SH3BGRL3, TMCO1, PALM, ASB4, SLC22A24,
AP5S1, CA3, SCRG1, EIF2B5, ZNF544, AFDN, CPA1, KIAA0586, C8G, POLL, USF2, TGM4, B4GALT4, FGFR3, SNRPB2, HSF1, SNAPC3, BMP10, EIF6, SERF2, INTS5, MTCH1, FAF2, SDF2, ATP6V1F

Decreased expression (300):
TSHR, LOC57399, TARDBPP1, RORB, LEP, CPE, TMPRSS2, PXDC1, SERPINA6, NOX3, RAI2, SLIT3, FRMPD1, HOXD1, ERBB3, SCIN, RBPMS, FRMD4B, NUBPL, PPL, PLCB4, ANP32A-IT1, CDH6, H3C8, PXN,
RHAG, SFXN1, PSMD12, USP2, DSCC1, PDPR, UST, STK17B, ESR2, LOC729164, SERPINB13, RAB36, SFTPB, POP1, TMOD2, NUDT7, H2AC17, SYNC, MTCL2, XRCC2, CYP3A5, SMAD9, UBE2B, MUTYH, TP53I13,
BTNL3, LGI1, OR2B2, ZNF334, CDHR5, SLC10A2, EPHB3, SERINC3, CDS1, SCNN1G, RPS15A, STRA13, PTGIS, PPFIBP1, MYF6, NECAB2, CRP, H1-3, ATP10A, SPN, NUP98, GRIN2B, YTHDC1, SSX4, CCNE2,
PPP4R3A, NEU3, POLR1B, ARIH1, CLDN1, UNC93A, COL8A1, WASL, ARF1P1, CNN2, CYP3A7, DTX2P1-UPK3BP1-PMS2P11, QSER1, PPP2CA, LPP, ITGBL1, SPAG11B, TNRC6C, SOD3, RASGRF1, GLI2, WWTR1, AAK1, MYOZ2, TUBGCP2,
SLC12A2, HCRTR1, PODNL1, CBLC, RIMBP2, ACTB, RASSF8, PGBD5, KIAA0319, NYNRIN, PPFIA4, PRELID3A, PPP1CB, NDUFAF7, RRBP1, UPK1B, RAP2A, PEG3, GALNT14, RIMS2, XPO6, MMP20, PLS3, CASZ1, GMFG,
FBXO46, KCNJ1, SLC18A1, ZBTB8B, COPG2, NAA80, LRCH1, ERG, MST1, DNAJC22, LMTK2, LIG4, LRP2, HHLA1, ARID4B, BRME1, NCR1, ITGAX, RNF17, MAPKAPK2, AP1M2, BMP8A, SLC23A2, EML1, CCN4,
ANKRD6, COL4A1, GRIA3, CRYBG2, KCNJ3, DMP1, SLC12A4, GP2, PIK3C3, PDE4C, STXBP3, DST, TPT1, HRH2, DIDO1, NPR2, UPK1A, SLC5A1, SLC16A4, INSL5, LAMA4, ARRB1, USP5, POM121, CAV2,
CYP7A1, PYY, IVD, MBNL1, CASQ1, SNTA1, ADRB3, USP10, AGTR1, PAX3, RANBP2, PTPN20, VIP, LOC100130741, KIR3DX1, PCDHB6, RBBP5, ATP2A1, MUC16, HLA-A, LOC100131532, IFNA16, RIPK1, GPR87, PGK1,
APBA1, MLF1, IL5RA, MOCS1, GALNT3, DENND2A, DNAJA1, IPPK, FOXI1, HLA-C, DOLPP1, CASP3, SRGN, RNPEP, CPN1, ZNF460, FOXD1, SOX9, SYNPO2L, EIF4H, RPL39, ST7L, RAB27A, BAZ1A, ANGPTL3,
APBB1, OMD, MCAM, SPC25, CLEC4M, ARHGDIB, RHOF, ARHGEF16, DBT, TSGA10, BCKDHB, DNAI7, AGER, TMC7, CLCA4, CCKAR, FAM186A, PIWIL2, KIF1A, PRRG3, GPR12, TAGLN3, KCNK12, TINAGL1, ITM2B,
OR12D3, OGDHL, GFRA2, BIRC2, DEFB4A, PTPRD, RPS24, GLRA3, PHYHIP, DIP2A, TARS2, MED14, SV2C, SUB1, FTSJ1, KCNAB1, RPS23, KL, RPS27, FOXA2, HCG4B, PRDM11, CHRNE, AFM, SLC38A4,
SLC25A30, PRNP, DHRS11, EFCAB11, NFATC4, SEPTIN11, LRTM2, KIAA0040, USP49, ADNP, SP3, VGLL1, RYR2, ERN2, GH2, ZFAND6, POLQ, RNF144A, KCTD14, VPS13A, FZD4, KRT34, FBXL2, RPL6P17, PDZK1

Study: GSE11393
Link: http://www.ncbi.nlm.nih.gov/geo/query/acc.cgi?acc=GSE11393
